# adult abdominal segment

Organism: Drosophila melanogaster
Source: FlyBase phenotype annotations (phenotypic class, or the anatomical structure affected)

Any abdominal segment of the adult.

Genes whose perturbation gives this phenotype (9):
- Bin1 (Bicoid interacting protein 1): Bin1<R7-18>
- Branchlet (Branchlet): Branchlet<1>
- hth (homothorax): hth<Meis1-P2> (somatic clone) PMID:39804927
- Myb (Myb oncogene-like): Myb<1> PMID:12834870
- ph-d (polyhomeotic distal): ph-d<501> PMID:2890438
- slpr (slipper): slpr<BS06> (dorsal) PMID:16888342
- telescope (telescope): telescope<1>
- trx (trithorax): trx<1> PMID:34660585
- wg (wingless): wg<l-12> (P-stage, heat sensitive) PMID:21690416; wg<l-12> (heat sensitive) PMID:21690416

Further genes annotated to more specific terms (175):
abd-A, Abd-B, abt, Altered-abdomen, aos, arm, ash1, Asx, ATP7, Axn, bab1, bab2, bas, bi, bie, br, brm, cad, Catsup, chico, cos, cpl, crooked-setae, CTCF, CtsL1,
cvw, Cyp301a1, Cyp6t3, cype, dac, dally, Debcl, defl, Dic61B, Dlish, Dll, Dp, dpp, ds, Dsp1, dsx, E(z), east, Eb1, EcR, ef, Efa6, Egfr, egh, Eip93F,
en, endos, esg, exd, fez, Fili, fj, fkh, frm, frtz, fs(2)43Ei, ft, ftz, fy, ge, glide, Glut1, gpp, Gug, Hel89B, her, hh, hry, Hsc70-4, Hsp60A,
Ibf2, in, ix, JIL-1, kay, ken, kis, kkv, klar, l(1)10Ad, l(1)3Bb, l(3)73Cd, lgh, lgs, lin, lncRNA:iab4, loco, m, Mad, mc, MED31, meru, Met, mib, mir-8,
mis, mod(mdg4), morgue, Mp, mr, mwh, mxc, mys, oc, pAbp, pan, para, pat, patch, Pc, Pcl, ph-p, pho, pic, pil3, pilX, pk, Pka-C1, pns, Polr2B,
polybromo, por, Poxn, prom, Prosbeta6, ptc, Q, Rab23, Ras85D, rea, rp, rss, rub, RYBP, Sam-S, sc, Scm, Scruffy, ScsbetaG, sct, Ser, sge, sha, sim, sm,
smo, split-thorax, sts, stt, stx, Su(var)3-7, sub, sx, Sxl, tant, taw, tfc, thvd, tra2, Trl, tRNA:Ser-TGA-1-1, twg, tyn, Ubx, uex, upd1, Utx, v(3)03699, vg, vir

Identifier: FBbt:00003024
Parent terms: is a abdominal segment; is a adult segment; part of adult abdomen
Child terms with annotated genes: abdominal tergite (132); abdominal sternite (61); adult terminal segment (33); adult anterior abdominal segment (68); integument of adult abdominal segment (9); adult abdominal segment anterior compartment (4); adult abdominal segment posterior compartment (1)
